Organism: Homo sapiens
Source: miEAA, miRTarBase mature

microRNAs (2):
- hsa-miR-1-3p
- hsa-miR-124-3p

microRNA set: BCL6B
